enzyme binding
Drosophila melanogaster, Gene Ontology annotations

Binding to an enzyme, a protein with catalytic activity.

Identifier: GO:0019899
Parent terms: is a protein binding
Child terms with annotated genes: protease binding (10); adenylate cyclase binding (1); DEAD/H-box RNA helicase binding (3); kinase binding (107); phosphatase binding (38); histone acetyltransferase binding (5); glutamate-cysteine ligase catalytic subunit binding (1); histone deacetylase binding (19); small protein activating enzyme binding (3); ubiquitin-like protein ligase binding (60); ubiquitin-like protein conjugating enzyme binding (17); DNA topoisomerase binding (3); nitric-oxide synthase binding (1); GTPase binding (119); ATPase binding (6); RNA polymerase binding (39); DNA polymerase binding (7); histone methyltransferase binding (1)
Aspect: molecular function
Further genes annotated only to more specific terms: 419
Evidence codes: IEA electronic annotation; IPI physical interaction; ISS sequence or structural similarity

Genes annotated directly (10):
- AGO1 (Argonaute-1): enables, IPI with Dcr-1 PMID:15231716
- ash2 (absent, small, or homeotic discs 2): enables, IPI with trx (occurs in embryo) PMID:23197473; IPI with trr (occurs in embryo) PMID:23197473
- CG7546 (uncharacterized protein): enables, IPI with Iru PMID:30503771
- Gclm (Glutamate-cysteine ligase modifier subunit): enables, IPI with Gclc PMID:11698394; IPI with Gclc PMID:12954617
- Gyc88E (Guanylyl cyclase at 88E): enables, IPI with Gyc89Db PMID:15485853; IPI with Gyc89Da PMID:15485853
- Gyc89Da (Guanylyl cyclase at 89Da): enables, IPI with Gyc88E PMID:15485853; IEA
- Gyc89Db (Guanylyl cyclase at 89Db): enables, IPI with Gyc88E PMID:15485853; IEA
- hpRNA:CR32205 (hairpin RNA:CR32205): enables, IPI with Su(var)3-3 PMID:36044841
- hpRNA:CR32207 (hairpin RNA:CR32207): enables, IPI with Su(var)3-3 PMID:36044841
- hpRNA:CR33940 (hairpin RNA:CR33940): enables, IPI with Su(var)3-3 PMID:36044841

Genes annotated directly: enables, IEA (10):
CG3632, CG6051, N, Obsc, RagC-D, Tak1, Takl1, Takl2, Tsp3A, Tsp86D

Genes annotated directly: enables, ISS (4):
- CG11475 (uncharacterized protein)
- CG2921 (uncharacterized protein)
- Hacd1 (3-hydroxyacyl-CoA dehydratase 1)
- Hacd2 (3-hydroxyacyl-CoA dehydratase 2)
